Organism: Homo sapiens
Source: Enrichr library Rummagene signatures
Set type: gene sets mined from supplementary tables of open-access papers
Resource: https://rummagene.com/

Labelled up (21):
RPL37AP8, RPL3, TSPAN6, SCN2A, ADSS1, HBD, SULT1A2, SULT1A3, PRND, PDZD2, RPL37A, ATP1B1, SULT1A4, RPL37, DLGAP4, PAN2, EHMT1, APOA1, CA5B, SULT1A1, HBB

Set: PMC8167176-41598 2021 90676 MOESM5 ESM.xlsx-Up list-Gene Name
Study: PMC8167176
